Organism: Homo sapiens
Source: Enrichr library Rummagene transcription factors
Set type: gene sets mined from supplementary tables of open-access papers
Resource: https://rummagene.com/

Genes (18):
- ZCCHC18 (zinc finger CCHC-type containing 18)
- IRF8 (interferon regulatory factor 8)
- MED30 (mediator complex subunit 30)
- ANKRD1 (ankyrin repeat domain 1)
- SLC16A14 (solute carrier family 16 member 14)
- FLI1 (Fli-1 proto-oncogene, ETS transcription factor)
- CDCA7 (cell division cycle associated 7)
- FLNC (filamin C)
- CCN4 (cellular communication network factor 4)
- PTPRO (protein tyrosine phosphatase receptor type O)
- RFTN1 (raftlin, lipid raft linker 1)
- MPEG1 (macrophage expressed 1)
- IL1RAP (interleukin 1 receptor accessory protein)
- CPAP (centrosome assembly and centriole elongation protein)
- TIMP3 (TIMP metallopeptidase inhibitor 3)
- EHD4 (EH domain containing 4)
- ZCCHC12 (zinc finger CCHC-type containing 12)
- LGI2 (leucine rich repeat LGI family member 2)

Gene list: PMC10363146-41598 2023 38681 MOESM1 ESM.pdf-364-CUX2 CUX2
Study: PMC10363146
